COPS4
Homo sapiens, Enrichr library BioPlex 2017

Set type: proteins that physically interact with the named protein or belong to its complex
Resource: http://bioplex.hms.harvard.edu/

Genes (18):
- COPS2 (COP9 signalosome subunit 2)
- CUL3 (cullin 3)
- DCAF11 (DDB1 and CUL4 associated factor 11)
- FBXO17 (F-box protein 17)
- DDB2 (damage specific DNA binding protein 2)
- COPS3 (COP9 signalosome subunit 3)
- FBXO7 (F-box protein 7)
- APBB3 (amyloid beta precursor protein binding family B member 3)
- COPS5 (COP9 signalosome subunit 5)
- KLHL10 (kelch like family member 10)
- DET1 (DET1 partner of COP1 E3 ubiquitin ligase)
- COPS7B (COP9 signalosome subunit 7B)
- BTBD1 (BTB domain containing 1)
- COPS8 (COP9 signalosome subunit 8)
- COPS6 (COP9 signalosome subunit 6)
- DCAF4 (DDB1 and CUL4 associated factor 4)
- DENR (density regulated re-initiation and release factor)
- UBE2M (ubiquitin conjugating enzyme E2 M)
